Organism: Homo sapiens
Source: Harmonizome dataset Rummagene Transcription Factor Associations 2026
Set type: transcription factor
Association: gene-transcription factor associations from automated text-mining of biomedical literature
Measurement: association by text-mining

Genes (57):
AURKC, CCDC106, CHMP2A, EPN1, ERVK3-1, RPS5, SLC27A5, TRAPPC2B, TRIM28, U2AF2, UBE2M, ZBTB45, ZIK1, ZNF134, ZNF17, ZNF211, ZNF256, ZNF264, ZNF274, ZNF304, ZNF324, ZNF324B, ZNF329, ZNF416, ZNF417,
ZNF418, ZNF419, ZNF444, ZNF446, ZNF460, ZNF497, ZNF530, ZNF543, ZNF544, ZNF547, ZNF548, ZNF549, ZNF550, ZNF551, ZNF552, ZNF584, ZNF586, ZNF587, ZNF587B, ZNF606, ZNF71, ZNF749, ZNF772, ZNF773, ZNF776,
ZNF787, ZNF805, ZNF814, ZNF837, ZSCAN18, ZSCAN22, ZSCAN5A

Gene set: PMC12079334-ADVS-12-2501734-s002.pdf-198-ENSG00000171425_ZNF581
Study: PMC12079334
